HDX (highly divergent homeobox)
Homo sapiens, ChEA3 tissue library, lung

Content: genes co-expressed with the factor in samples of this tissue

Co-expressed genes (300):
FAM86B2 ACMSD TSTD3P NUPR2 HMGB1P35 CTC-459F4.6 RP11-204M4.2 PRSS51 ERCC8 SNRPCP10 RP11-262H14.11 CH17-13I23.3 HNRNPA1P7 GS1-259H13.13 CIBAR1 HMGN2P27 SRA1 RBM4B UBXN8 RP11-236F9.2 MIPEPP3 RPS10P14 MRPL36 CTC-471F3.5 RP11-144C15.1
KRT8P20 RP11-626K17.2 UCHL3 RPS10P5 BCL2L10 CTD-2525I3.8 GCSHP5 ACOT6 C16orf46 ALG1L8P KRT18P12 SERGEF HNRNPA1P72 FAM27B RPL35AP30 SNRPGP3 RP11-529J17.1 RP11-475I24.9 RP4-614O4.11 KRTAP4-7 NOL12 CBX1P2 LINC03124 UBE2V1P6 SEPHS1P4
ERVK3-1 SELENOWP1 TMEM161BP1 AC037482.2 RP11-111F5.5 DCAF13 NBEAP3 SYNJ2BP-COX16 CTD-2515H24.1 AC009948.7 AC009506.2 DUTP1 PIGBOS1 ALG1L1P CHMP4A MRPS9 PDCD6 RP11-248C1.3 DEFB109D OR7E38P MED27 AC005758.1 GAPDHS RPL7P42 MBL3P
MRPS6P2 MTND4P7 MT1DP NUDT7 RP11-763B22.3 CTC-444N24.9 AC018804.6 RP3-461F17.3 DEFB109A RPS7P5 SEC22B ZBTB45P1 GHRHR RP11-248E9.7 CTD-2313N18.7 RP11-104G3.2 OR6E1P HMGN2P38 SMIM10L2B RP11-385J1.3 RP11-292B8.2 CSPG4P5 GPN1 CSNK2A3 ANAPC13
KRT8P21 RP11-142L4.3 RBBP4P2 RP11-182J1.14 BTNL10P AC092835.2 RBFA HCG22 BMS1P21 YTHDF3 ACKR5 ST7 CWC15 TEN1 FAM185A BMS1P7 ENDOU MRPL15 EIF6 MTCH2 KRT8P47 RCN1 RP11-43F13.1 ENPP7P4 SNRPC
RP11-613H2.1 RP11-403I13.4 RPF2 AC025263.3 ABCE1 MRPL35 RP4-777O23.3 CYP4F25P RP11-392E22.5 RP11-346J10.2 AC144568.4 CTD-2666L21.1 PAK1IP1 CFL1P5 RP11-84A14.6 SLC38A3 PCBP2P1 AC090774.2 LBX2 RP11-1305N21.3 PSMB1 SAA4 CTD-2285G11.1 MYDGF RP11-131M6.1
BCRP1 RP11-15E18.5 TRIM26BP PSMB5 GPR79P DEFB109B XX-FW81066F1.2 HMGN2P36 RP11-741G21.1 OCIAD2 RSU1P3 DCTN5 RP11-672F9.1 OR6U2P OR52V1P CLDN34 RPS3AP34 RP11-100G15.12 HSPA8P11 AC131097.4 RP11-74M13.5 GPAA1P1 SMIM26 AC010642.2 CYP4A26P
RP13-210D15.4 CTC-312O10.2 RP11-15H20.8 LGALS9DP NIPA2P1 AC007389.1 RP11-848G14.2 OR5E1P CCL27 RPL7P56 RP3-511B24.5 RPL36AP45 ADAM21 LAP3 MRPL35P3 RP11-404P21.9 RP13-228J13.10 OR52H2P OR5BK1P RP11-402G3.5 MED28P8 RP11-481L19.3 AC243587.1 HMGN2P5 RP11-697N18.3
RP11-15B24.3 PTP4A1P6 RP11-481L19.2 RP11-644F5.15 IFITM4P RP11-727A23.8 CTC-250P20.2 AC023908.1 KRT18P60 HAND2 MRPL58 RP11-477J21.2 AC073135.8 CICP6 FAM74A3 RP11-266K4.1 GS1-124K5.8 RP11-83M16.1 CR848007.2 AC007272.3 ATP2A1 RP1-172H20.4 NIP7P3 HCG27 ALG1L12P
AGAP13P AC055876.1 RPL23AP34 CCDC196 RP11-894J14.5 BP-2171C21.2 RP11-508N22.9 OR2A42 NSFL1C PABPC5 AC093063.2 FXYD6-FXYD2 TPBGL FAM25BP RP11-403I13.9 AC004381.8 REG3G COX7BP2 ENPP7P5 RP13-210D15.9 GRIFIN OR10AB1P OR7E101P RP13-644M16.4 SPINK7
RP11-192N10.2 RP11-1280N14.3 TUBA3E BAALC PFN1P4 RP11-123K3.4 OR8T1P LINC02881 RP5-937E21.8 VENTXP6 PYY2 RP11-690I21.3 MISFA ZNF512 RP11-1281K21.2 CH17-385C13.2 ETDB AL590762.6 HSD3BP5 LY6L UGT2B10 AC009120.3 PPIEL WDR18 PSMA1
AC005779.2 RP11-343C2.9 PDE4DIPP4 OR2A1 RPL7P44 C14orf180 NDUFV2P1 RP11-586K12.13 RP11-98J23.2 RP11-166N6.3 ENPP7P7 FAM25A AC007283.4 NUS1P2 RP11-368M16.7 MRPS31P4 TEFM OR5BT1P AL355480.3 AL450992.6 OR56B4 RP11-391L3.5 OOSP1 VTA1 FAM91A3P
